Organism: Homo sapiens
Source: ChEA3 tissue library, skin
Content: genes co-expressed with the factor in samples of this tissue

Co-expressed genes (300):
CCDC39, SLC9C2, C6, ECRG4, SPEF2, LRRIQ1, DCDC1, ERBB4, AC026348.1, ECT2L, KIAA0825, DNAH12, DNAH11, KCNN3, SERPINI2, DNAH6, HYDIN, CLXN, CFAP43, RP1, CFAP47, SFTPB, RPS24P14, CFAP91, CEP126,
RP11-639F1.3, CFAP276, ZBBX, DTHD1, CIMIP1, ANKDD1B, VWA3A, ERICH3, SPAG17, RP11-481N16.1, PLEKHS1, DNAH7, SNTN, BPIFB1, SAXO2, IQUB, HMGB3P7, SCGB1A1, CFAP126, CIBAR2, CNTN5, CFAP100, CCDC17, DNAI1, RHOXF1,
DNAH5, CDHR3, LRRC10B, ADGB, UBXN10, ABCA13, SCGB3A1, CFAP73, CAPSL, PLEKHG7, DRC7, MUC4, STOML3, MS4A8, C6orf118, ANKRD66, DNAI2, ZNF736, ZNF519P1, FAM216B, SPATS1, CFAP44, ARMC3, CR392000.1, HLA-J,
C1orf87, VWA3B, EFHC2, CTB-16J4.1, CLMN, ALMS1, AC007875.2, RGS22, SPATA6, CFAP70, EGFEM1P, RABGAP1L, HNRNPA1P17, EFCAB6, CP, DRC1, DNAH3, LRRC46, KIF27, DYDC2, WDR49, FAM184A, FOXJ1, CCDC78, RPL21P54,
TMEM232, FAM81B, DNAH10, SPAG6, ENKUR, WDR38, RP11-886H22.1, RHOXF2, STOX1, ROPN1L, NXF2B, SLC34A2, CIMIP2B, DNAAF1, MYLIP, CFAP90, PEX1, DYNLRB2, CCDC187, ZSWIM6, RAD17P1, CYP2B7P, ZMAT1, WFDC6, ANKRD18A,
MUC16, SFTPA2, TEKT1, SPATA17, RP11-141C7.3, MAP3K19, DNAH9, CIMAP3, MRPS36P4, CFAP144, RP11-129G17.2, MAPK15, RSPH1, MBTD1, DRC5, DNALI1, MTCO3P11, COQ10A, CFAP77, HOATZ, AADAC, KANSL1L, TTLL6, SFTPA1, DRC9,
APOBEC4, DNAH2, UVSSA, WDR86, MTRNR2L3, RP11-504P24.3, CFAP54, TPT1P3, OR51K1P, IPCEF1, CCDC180, KIF21A, ANKFN1, ENO4, LRGUK, CHST9, RP5-926E3.1, TTC29, CCDC60, ZDHHC11B, DNAI4, ZFP14, ARMC2, CFAP45, ARX,
CENPUP2, RABL2A, STX19, HMGB1P23, RSPH4A, RP4-665N4.4, ZFP3, SLC9C1, EPPIN, ZNF564, BMP3, NME8, CFAP206, OSBPL6, CYP4F29P, PTPRT, RP11-715G15.2, MCM9, ANKRD20A1, FTO, TSPAN19, TCTN1, RIIAD1, DUXAP1, C11orf16,
GTF2IP1, L3MBTL4, OR4C4P, IL5RA, SCGB2A1, KNDC1, LRRC18, NCAPGP2, DRC3, RP11-553D4.2, ATAD2B, CFAP210, AKAP14, ZC3H6, RNFT1P2, TAF1, ALG13, DMD, ZNF663P, MTCO1P21, ERLN, UNC5C, TUBA4B, GSTA3, HIPK1,
PIH1D2, MAML3, KATNBL1P6, CYP2C8, DSCAML1, NANOGP4, CAPN13, OR5P1P, TCP11X2, OR7E155P, MYB, PRELID3BP5, UQCRFS1P3, ARHGAP12, REEP1, AC018641.7, AGR3, TCP11X1, SLC5A7, PRDX3P4, RP3-382I10.2, KIR2DL4, RP11-311B14.1, RP11-402J7.2, CYCSP38,
RP11-794P6.2, AC114812.9, CFAP65, OR7E37P, ZDHHC20P3, FIGN, CREBZF, CLIP4, HEY2, OR7E47P, ZBTB44, DCDC2B, CNTNAP3B, FYB2, RP11-550I15.1, DLEU7, SPEF1, CCDC30, SRSF9P1, CFAP221, RPEL1, BTC, RP11-292B8.2, ZFC3H1, NEBL,
PIAS2, RP11-747H7.1, ORC4, PPP1R36, RP11-434C1.6, GNA14, CTC-441N14.4, CTDSPL2, SPMIP6, RP4-735N21.1, ANKRD20A11P, FAM13C, ALG10, C11orf97, CCDC74B, LRRC9, AC007679.4, TEX26, NUTM2F, TEX9, RNPC3, AQP4, RP11-467J12.4, DOC2A, ZSCAN5DP

Transcription factor: RFX3 (regulatory factor X3)
